Organism: Homo sapiens
Source: Gene Ontology annotations
Aspect: biological process
Evidence codes: IBA biological aspect of ancestor; IEA electronic annotation; IMP mutant phenotype; ISS sequence or structural similarity

Genes annotated directly (5):
- ABCB11 (ATP binding cassette subfamily B member 11): involved in, ISS; IEA
- LONP2 (lon peptidase 2, peroxisomal): involved in, IMP PMID:22002062
- MLYCD (malonyl-CoA decarboxylase): involved in, IEA
- ABCD1 (ATP binding cassette subfamily D member 1): involved in, ISS; IEA
- TYSND1 (trypsin like peroxisomal matrix peptidase 1): involved in, IMP PMID:22002062; IBA

Further genes annotated to more specific terms (13):
- IRS2 (insulin receptor substrate 2)
- PLIN5 (perilipin 5)
- ACACB (acetyl-CoA carboxylase beta)
- ABCD2 (ATP binding cassette subfamily D member 2)
- PPARA (peroxisome proliferator activated receptor alpha)
- AKT1 (AKT serine/threonine kinase 1)
- AKT2 (AKT serine/threonine kinase 2)
- ETFBKMT (electron transfer flavoprotein subunit beta lysine methyltransferase)
- TWIST1 (twist family bHLH transcription factor 1)
- MTLN (mitoregulin)
- CPT1A (carnitine palmitoyltransferase 1A)
- MFSD2A (MFSD2 lysolipid transporter A, lysophospholipid)
- IRS1 (insulin receptor substrate 1)

GO term: regulation of fatty acid beta-oxidation
Any process that modulates the frequency, rate or extent of fatty acid bbeta-oxidation.
Identifier: GO:0031998
Parent terms: is a regulation of fatty acid oxidation; is a regulation of lipid catabolic process
Regulates: regulates fatty acid beta-oxidation
Child terms with annotated genes: negative regulation of fatty acid beta-oxidation (5); positive regulation of fatty acid beta-oxidation (10)
